microRNA set: Protein digestion and absorption
Species: Mus musculus
Database: miEAA, KEGG mature

microRNAs (116):
mmu-miR-466a-3p, mmu-miR-17-5p, mmu-miR-466d-3p, mmu-miR-669f-5p, mmu-miR-466n-3p, mmu-miR-3071-5p, mmu-miR-9-5p, mmu-miR-30e-5p, mmu-miR-188-5p, mmu-miR-5110, mmu-miR-1199-5p, mmu-miR-467g, mmu-miR-338-5p, mmu-miR-804, mmu-miR-466k, mmu-miR-124-3p, mmu-miR-706, mmu-miR-362-3p, mmu-miR-181a-5p, mmu-miR-15a-5p, mmu-miR-1897-5p, mmu-miR-669m-3p, mmu-miR-466i-3p, mmu-miR-1195, mmu-miR-877-5p,
mmu-let-7e-5p, mmu-miR-3089-5p, mmu-miR-1970, mmu-miR-466i-5p, mmu-miR-1894-5p, mmu-miR-8106, mmu-miR-764-5p, mmu-miR-709, mmu-miR-377-3p, mmu-miR-3105-5p, mmu-miR-3065-5p, mmu-miR-5101, mmu-miR-1934-5p, mmu-miR-1b-3p, mmu-miR-742-3p, mmu-miR-466o-3p, mmu-miR-3097-5p, mmu-miR-26a-5p, mmu-miR-410-3p, mmu-miR-669p-5p, mmu-miR-1912-3p, mmu-miR-340-5p, mmu-miR-425-5p, mmu-miR-712-5p, mmu-miR-466q,
mmu-miR-190a-5p, mmu-miR-6902-3p, mmu-miR-136-5p, mmu-miR-134-5p, mmu-miR-599, mmu-miR-29b-1-5p, mmu-miR-344d-3p, mmu-miR-10b-5p, mmu-miR-5135, mmu-miR-466l-5p, mmu-miR-329-3p, mmu-let-7i-5p, mmu-miR-1898, mmu-miR-139-5p, mmu-miR-344e-3p, mmu-miR-665-3p, mmu-miR-10a-5p, mmu-miR-497a-5p, mmu-miR-466m-3p, mmu-miR-7b-5p, mmu-miR-8103, mmu-miR-5104, mmu-miR-3078-5p, mmu-miR-1188-5p, mmu-miR-149-5p,
mmu-miR-466p-3p, mmu-miR-3057-5p, mmu-miR-1b-5p, mmu-miR-3473c, mmu-miR-532-5p, mmu-miR-5108, mmu-miR-466f-3p, mmu-miR-1843b-5p, mmu-miR-363-5p, mmu-miR-339-5p, mmu-miR-876-5p, mmu-miR-467f, mmu-miR-1306-5p, mmu-miR-495-3p, mmu-miR-466c-3p, mmu-miR-2136, mmu-miR-669f-3p, mmu-miR-466e-3p, mmu-let-7b-5p, mmu-miR-759, mmu-miR-669a-5p, mmu-miR-5127, mmu-miR-19b-3p, mmu-miR-669c-3p, mmu-miR-129-5p,
mmu-miR-1942, mmu-miR-218-5p, mmu-miR-150-5p, mmu-miR-758-3p, mmu-miR-324-3p, mmu-miR-29b-3p, mmu-miR-1192, mmu-miR-3082-5p, mmu-miR-466b-3p, mmu-miR-29a-3p, mmu-miR-466d-5p, mmu-miR-541-5p, mmu-miR-669l-5p, mmu-miR-298-5p, mmu-miR-297b-3p, mmu-miR-24-3p
